# hsa-miR-3923

Organism: Homo sapiens
Source: Enrichr library TargetScan microRNA 2017
Set type: predicted targets of a microRNA
Resource: http://www.targetscan.org/

Genes (1335):
A1CF, A2ML1, AAK1, AAMP, ABCA1, ABHD13, ABHD3, ABHD6, ABT1, ACAD8, ACADSB, ACBD3, ACTBL2, ACTL6A, ACTMAP, ACVR1C, ACVR2B, ADAMDEC1, ADAMTS15, ADAMTS19, ADAT2, ADCY1, ADCYAP1, ADD3, AFF1,
AFF2, AFF3, AFG2A, AGPAT3, AGPAT4, AGPS, AJUBA, AKAP11, AKAP19, ALDH1A3, ALG13, ALS2, AMACR, AMD1, AMIGO2, AMPD3, ANGPT1, ANGPT2, ANGPTL1, ANGPTL3, ANKFY1, ANKRD12, ANKRD18A, ANKRD33B, ANKRD34B,
ANKRD34C, ANTXR2, ANXA7, AOPEP, AP1G1, AP4E1, APAF1, APBB2, APH1B, APLP2, APOLD1, APOOL, APPL1, AQP11, AQP2, ARHGAP20, ARHGAP24, ARHGAP26, ARHGAP28, ARHGAP29, ARHGEF15, ARHGEF39, ARHGEF6, ARID1B, ARID5B,
ARK2N, ARL1, ARL17A, ARL4C, ARL5B, ARL6IP1, ARMC8, ARPC5, ARRB1, ASCC3, ASPH, ASXL2, ATAD1, ATAD2B, ATF7IP2, ATG4C, ATP11A, ATP1B1, ATP1B4, ATP2B2, ATP2B4, ATP5MC3, ATP6V0A2, ATP6V1E2, ATP6V1G1,
ATP7B, ATP8A2, ATXN1, ATXN1L, B4GALT6, BAAT, BACH2, BAG4, BBS5, BBS7, BCL11A, BCL7A, BDP1, BEND2, BEND3, BEND6, BICRA, BLOC1S6, BLZF1, BMP3, BMPER, BNC2, BNIP3, BNIP3L, BOD1,
BORA, BPGM, BRMS1L, BRWD1, BTBD19, BTC, BTF3L4, BTG1, C14orf119, C15orf62, C19orf12, C1orf21, C1orf216, C1QTNF7, C22orf46P, C5orf22, C5orf34, C5orf52, C5orf63, C6orf118, C6orf120, C8orf34, C8orf58, C9, C9orf152,
C9orf72, CA13, CA5B, CACNA1C, CACNB2, CACNG8, CADM2, CADPS2, CALD1, CAMTA1, CAND2, CAPRIN1, CAPZA1, CASP12, CAVIN2, CBFA2T2, CBX3, CBX5, CCDC172, CCDC81, CCDC85A, CCDC89, CCDC9B, CCL2, CCND1,
CCNK, CCNT2, CCPG1, CCSAP, CCSER1, CCSER2, CD109, CD226, CD44, CD55, CD59, CD69, CD84, CDC14B, CDC23, CDC42, CDC73, CDCA7, CDH9, CEACAM6, CEP126, CEP350, CEP44, CEP57, CEPT1,
CFAP263, CFH, CFTR, CHD6, CHIC1, CHL1, CHMP2B, CHRDL1, CHRNA5, CHST3, CHTF8, CIPC, CISD2, CLCN5, CLDN16, CLEC1A, CLIC6, CLIP4, CLMN, CLP1, CMTM6, CMTR2, CNOT6, CNOT6L, CNOT7,
CNOT8, CNTLN, CNTN3, COG6, COL4A5, COL5A2, COQ10B, COX15, COX17, CPD, CPED1, CPNE3, CPSF6, CPSF7, CRADD, CREB1, CREB5, CREG2, CRKL, CRMP1, CRNKL1, CSF1R, CSGALNACT1, CSN2, CSNK1D,
CTDSPL2, CTNNA2, CTTNBP2NL, CUL2, CUL3, CXCL12, CXCR2, CYBRD1, CYFIP2, CYP20A1, CYRIA, DAZ1, DAZ2, DAZ3, DAZ4, DAZL, DCAF17, DCAF4L1, DCDC2, DCLK1, DCLRE1B, DCLRE1C, DCTN6, DCUN1D5, DDHD1,
DDHD2, DDI1, DDX43, DDX6, DENND1B, DENND4C, DGKD, DGKE, DHCR7, DHX8, DICER1, DIO2, DIS3, DKK2, DLG1, DLG2, DLG3, DNAAF9, DNAJB9, DNAJC10, DNAJC21, DNAJC27, DNALI1, DNER, DNM1L,
DNM3, DOCK5, DOK6, DORIP1, DPPA3, DPT, DPY19L4, DRC11, DRP2, DSC2, DSEL, DSG2, DSTYK, DTYMK, DUSP16, DUT, DYNLL1, DYNLT3, E2F3, E2F7, ECHDC1, EDA, EDNRA, EEF2, EFCAB14,
EFNB1, EGFR, EIF1B, EIF5A2, ELAPOR2, ELK4, ELOVL4, EMB, ENAM, ENDOD1, ENPEP, ENTPD7, EPB41L4A, EPB41L4B, EPM2A, EPM2AIP1, ERAP1, ERBB4, ERCC4, EREG, ERICH3, ERLN, ERMN, ERO1B, ERVV-1,
ETNK1, ETV1, EXOC1, EXOC5, EXOG, EYA4, F5, FAM117A, FAM117B, FAM133B, FAM151B, FAM161A, FAM168B, FAM177A1, FAM199X, FAM20B, FAM216B, FAM219A, FAM3C, FAM47C, FASTKD2, FASTKD3, FAT3, FBLN2, FBXL20,
FBXL3, FBXL5, FBXO28, FBXO40, FCHSD2, FECH, FGF5, FGFR1, FKTN, FMNL2, FNIP1, FOXI1, FOXO3, FOXR2, FRAS1, FREM1, FSD1L, FUNDC1, FXN, FXYD3, FZD3, G2E3, GAB1, GABARAPL2, GABRA1,
GABRA4, GABRG1, GALM, GALNT3, GAPVD1, GATA2, GATAD2B, GATC, GCFC2, GCLM, GCOM1, GCSH, GDNF, GEMIN7, GEN1, GET1, GFOD1, GFPT1, GHR, GINS3, GJB1, GJB7, GJC1, GKN1, GLCCI1,
GLCE, GLRA2, GLUD1, GNA13, GNAZ, GNB4, GNL3L, GOLGA1, GOLT1B, GORAB, GORASP2, GPC6, GPLD1, GPM6A, GPNMB, GPR180, GPR85, GPRASP3, GRAP2, GRB7, GREM1, GRIA4, GRK3, GSKIP, GSPT1,
GSTCD, GSTM3, GTF2B, GUF1, H2AC11, H2AC8, H2AJ, HABP4, HAS3, HAUS6, HBS1L, HCFC2, HCN1, HDAC2, HDAC4, HDDC2, HDDC3, HDX, HECTD1, HELLS, HEMK2, HEY1, HIF1AN, HIGD1A, HINT3,
HJV, HLF, HMGB1, HMGCS1, HMGN3, HNMT, HNRNPA3, HNRNPH3, HOOK3, HPF1, HPGD, HPSE, HRH4, HS3ST1, HSF2, HSF5, HSP90AA1, HSPB8, HTATSF1, HTR1F, HYAL4, HYCC2, ICA1L, ID1, IDE,
IFIT5, IFNA17, IFNA5, IFT70A, IGF1, IGF2BP1, IKBKB, IKZF2, IL17RD, IL1R1, IL20, IL25, IL6ST, INSL6, INSR, INTS14, INTS2, IPCEF1, IPO11, IPO9, IRAG1, IREB2, IRF6, IRX2, ITGA6,
ITGB8, ITPR3, IWS1, JAGN1, JAM3, JAZF1, JRK, KANSL1L, KAT7, KBTBD6, KCNAB1, KCNC1, KCNJ13, KCNMA1, KCNMB2, KCNQ3, KCNS1, KDM4C, KDM4E, KDM7A, KHDRBS2, KIAA1549, KIF23, KIF27, KIF3B,
KL, KLB, KLF12, KLF17, KLHDC10, KLHL24, KLHL28, KLHL42, KLHL9, KMT2A, KMT5B, KNOP1, KPNA1, KRABD5, KRAS, KRT4, L3MBTL1, LACTB2, LANCL1, LARP4B, LATS1, LCOR, LDAF1, LDB3, LDLRAD2,
LDLRAD4, LHFPL2, LIFR, LIMCH1, LIMS1, LIN54, LIPG, LMBR1, LNPK, LNX1, LOX, LPIN1, LRAT, LRATD2, LRP1B, LRP2BP, LRRC18, LRRC19, LRRC46, LRRC49, LRRC8C, LRRK2, LSM14A, LTV1, LYRM7,
M6PR, MAB21L1, MAF, MAGOHB, MAML2, MAN1A1, MAN1A2, MAN1C1, MAN2A1, MAN2A2, MANEA, MAP10, MAP3K2, MAP3K7CL, MAP9, MAPDA, MAPK6, MAPK9, MARCHF9, MARCKS, MARK1, MARK3, MARS2, MASP1, MAVS,
MAX, MBNL3, MCC, MCMDC2, MCTP1, MEF2A, MEF2C, MEGF9, METAP2, MEX3A, MEX3C, MFHAS1, MFSD1, MFSD6, MFSD8, MGAT4A, MICU3, MID1, MIER3, MIMS1, MIPOL1, MKLN1, MKRN3, MLF1, MLLT10,
MMAA, MME, MMP16, MMP8, MOBP, MOCS2, MPL, MPPED2, MPRIP, MPZL1, MR1, MRGBP, MRI1, MRPL10, MRPL42, MRPS10, MRPS14, MRTFB, MS4A1, MSMO1, MSR1, MTAP, MTDH, MTMR3, MTMR6,
MTPAP, MTRR, MUL1, MYB, MYCBP2, MYLK, MYNN, NAA38, NAA50, NACC2, NANOG, NAP1L2, NBEA, NBPF11, NBPF15, NCBP1, NCOA4, NCOA6, NDFIP2, NDP, NDUFAF4, NEBL, NECAB1, NEK2, NEK7,
NELL2, NEUROD1, NEUROD6, NEXMIF, NF1, NFASC, NFATC3, NFE2L2, NFYA, NKAIN2, NKTR, NMT2, NOL10, NOTCH2NLA, NOX4, NPNT, NPR3, NR1D2, NR2C1, NR2C2, NR3C1, NRIP1, NSF, NSL1, NT5DC3,
NTRK3, NUAK1, NUDT19, NUDT21, NUDT4, NUFIP1, NUGGC, NUP205, NUP50, OCLN, ODAM, ODR4, ONECUT2, OSBPL6, OSTM1, OTUD3, OTUD4, OTUD6B, OTULINL, OXR1, P4HA1, PABIR2, PABIR3, PABPC4L, PACC1,
PAFAH1B2, PAG1, PAIP2B, PANK3, PAPOLG, PAPSS1, PARP16, PARPBP, PATJ, PATL1, PAX6, PCDH17, PCDHA1, PCDHA10, PCDHA11, PCDHA12, PCDHA13, PCDHA2, PCDHA3, PCDHA4, PCDHA5, PCDHA6, PCDHA7, PCDHA8, PCDHA9,
PCDHAC1, PCDHAC2, PCGF5, PCK1, PDCD2, PDE11A, PDE5A, PDE7B, PDK3, PDPK1, PDZD2, PEAK1, PEX11A, PEX13, PEX19, PEX2, PGAP1, PGCKA1, PGR, PHACTR2, PHAX, PHC3, PHETA2, PHF14, PHF24,
PHIP, PHKB, PHLPP2, PHTF2, PI4K2B, PIGA, PIGC, PIGM, PIK3C2A, PIK3R1, PIK3R3, PIP5K1B, PKIB, PKN2, PLA2G12A, PLA2G15, PLAC4, PLAG1, PLCL1, PLCXD3, PLEK, PLEKHA5, PLEKHG1, PLEKHS1, PLIN1,
PLRG1, PLS1, PMEPA1, PNLIPRP3, PNMA8A, PNN, POF1B, POGLUT1, POLI, POLR2M, POLR3G, POP1, PPARA, PPBP, PPIL4, PPM1H, PPP1CB, PPP2CA, PPP2R2A, PPP2R2B, PPP2R3A, PRAMEF18, PRAMEF19, PRC1, PRKACB,
PRMT2, PRMT3, PRMT8, PROM1, PRPF40A, PRR5L, PRSS12, PRSS37, PSAPL1, PSG1, PSG4, PSG7, PSG8, PSIP1, PSMC2, PTCHD4, PTEN, PTGS2, PTH2R, PTPN2, PTPN22, PTPRO, PURA, PUS10, PUS7L,
PWWP2A, PWWP3B, PXMP4, QKI, QSER1, RAB10, RAB12, RAB27B, RAB3IP, RAB6A, RAB6C, RAB8B, RAB9B, RAD51B, RADX, RALGAPA2, RALGAPB, RANBP17, RAP1GAP2, RAP2A, RAPGEF5, RAPH1, RASAL2, RAVER2, RBBP4,
RBFOX2, RBM22, RBM27, RBMS1, RBMS3, RBMX, RBMXL1, RBMXL2, RBMXL3, RCHY1, RCOR3, REEP3, REEP5, REPS2, RGMB, RGS5, RHBDD1, RHOQ, RIC8B, RIGI, RIMBP2, RIMKLA, RIT1, RLIM, RMDN1,
RMDN2, RNF114, RNF13, RNF38, RNF41, RNF44, RNFT2, ROBO1, RORA, RPE, RPL31, RPL7L1, RPRD1B, RPRD2, RPS6KA3, RPS6KA6, RPS6KB1, RRP15, RRP1B, RTKN2, RTL6, RUNX1T1, RUNX2, SACK1C, SALL2,
SAMD12, SAMD13, SAMD8, SAP18, SAR1B, SATL1, SBSPON, SCAF11, SCAI, SCAMP1, SCARA5, SCN5A, SCRN3, SEC62, SECISBP2L, SEH1L, SELENOI, SEMA4F, SEMA6D, SENP5, SEPSECS, SERAC1, SERPINB13, SERTM1, SETD7,
SF3A3, SFN, SFXN3, SGCB, SGCD, SGK1, SH2D1B, SH3BP5, SH3GL2, SH3PXD2A, SH3RF2, SH3TC2, SH3YL1, SHE, SHISA7, SHISA9, SIAH2, SIKE1, SIM2, SIN3A, SKIL, SKP1, SLAIN2, SLC11A1, SLC19A3,
SLC1A1, SLC1A3, SLC22A10, SLC23A1, SLC25A24, SLC25A32, SLC25A36, SLC26A5, SLC2A12, SLC30A10, SLC30A4, SLC30A6, SLC33A1, SLC35A2, SLC36A1, SLC36A4, SLC37A3, SLC38A1, SLC39A10, SLC45A2, SLC6A15, SLC6A16, SLC7A14, SLC7A2, SLC8A1,
SLFN13, SLFN5, SMAD5, SMAD9, SMARCC1, SMC1A, SMC1B, SMCHD1, SMIM12, SMURF1, SMYD4, SNCA, SNTB2, SNW1, SOCS4, SORBS2, SORT1, SOSTDC1, SOX17, SOX5, SP100, SPAG1, SPART, SPCS2, SPCS3,
SPG11, SPPL3, SPRED2, SPRTN, SPRY4, SPTB, SPTBN1, SPTLC1, SSR1, SST, ST6GALNAC3, ST8SIA1, STARD4, STAT5B, STAT6, STC1, STEAP2, STK17A, STK17B, STK35, STK39, STON1, STRN, STS, STX16,
STXBP5L, SUB1, SUDS3, SUV39H1, SYN3, SYNCRIP, SYNJ1, SYNJ2, SYNPO2, SYNRG, SYS1, SYT1, SYT6, SYVN1, TAF1, TAPT1, TBC1D12, TBC1D15, TBC1D23, TBC1D8B, TBL1XR1, TCL1A, TENM1, TENT5C, TET1,
TET2, TEX22, TEX56P, TEX9, TGFB2, THAP2, THAP8, THRB, THSD4, THSD7A, THUMPD1, TIMCC, TIMP3, TIPARP, TLL2, TLR4, TMED5, TMEM131L, TMEM132B, TMEM132E-DT, TMEM135, TMEM167B, TMEM170B, TMEM18, TMEM200A,
TMEM207, TMEM215, TMEM236, TMEM237, TMEM245, TMEM248, TMEM267, TMEM64, TMF1, TMPO, TMPRSS4, TMT1B, TMTC1, TMTC3, TMX3, TNFAIP1, TNFSF15, TNIK, TNKS, TNNI1, TNPO1, TNRC6A, TNRC6B, TNS3, TOMM20,
TOX, TOX4, TP53INP1, TP53RK, TPM3, TPPP, TRAF6, TRDMT1, TRIM22, TRIM23, TRIM33, TRIM58, TRIM59, TRIM66, TRIP11, TRMT13, TSC22D2, TSLP, TSPAN12, TSPAN33, TSPOAP1, TSPYL1, TTC39C, TUB, TUBB1,
TUSC1, TUT4, TVP23A, TWF1, TXNDC12, TXNDC15, U2SURP, UBD, UBE2G1, UBE2J1, UBE2L3, UBE2V2, UBE2Z, UBE4A, UBL3, UBLCP1, UBR1, UBR7, UBXN2B, UBXN7, UCKL1, UFL1, UHRF2, UNKL, UPF3A,
UQCC3, UQCRB, USH2A, USP22, USP25, USP28, USP30, USP4, USP46, USP53, USP8, VAMP2, VAMP4, VAPB, VBP1, VCF1, VCPIP1, VCPKMT, VIRMA, VN1R1, VNN1, VPS13A, VPS13C, VPS53, WASL,
WDFY1, WDFY3, WDR1, WDR20, WDR3, WDR5B, WDSUB1, WNK1, WNK3, WNT8B, WSB1, WSB2, WWTR1, XKRX, XPNPEP3, XPO4, YAF2, YAP1, YIPF6, YOD1, YPEL1, YWHAG, YY2, ZBTB10, ZBTB21,
ZBTB24, ZBTB34, ZBTB38, ZBTB41, ZBTB44, ZBTB6, ZC3H12C, ZC3H7A, ZCCHC4, ZCRB1, ZDHHC15, ZDHHC16, ZDHHC17, ZDHHC21, ZDHHC23, ZFP14, ZFP90, ZFP91, ZFTA, ZFX, ZHX3, ZIC5, ZMAT3, ZMIZ1, ZMYND11,
ZNF10, ZNF143, ZNF169, ZNF17, ZNF189, ZNF19, ZNF230, ZNF236, ZNF248, ZNF253, ZNF257, ZNF264, ZNF283, ZNF292, ZNF322, ZNF324B, ZNF396, ZNF420, ZNF423, ZNF441, ZNF449, ZNF471, ZNF480, ZNF485, ZNF488,
ZNF493, ZNF510, ZNF514, ZNF547, ZNF552, ZNF554, ZNF606, ZNF609, ZNF614, ZNF626, ZNF627, ZNF652, ZNF674, ZNF680, ZNF704, ZNF705A, ZNF716, ZNF737, ZNF765, ZNF772, ZNF780B, ZNF782, ZNF800, ZNF81, ZNF829,
ZNF90, ZNRF3, ZRANB2, ZSCAN22, ZSCAN23, ZSCAN30, ZSWIM2, ZSWIM7, ZXDB, ZZZ3
